# TG(20:3(5Z,8Z,11Z)/22:6(4Z,7Z,10Z,13Z,16Z,19Z)/22:1(13Z))

Organism: Homo sapiens
Source: Harmonizome dataset HMDB Metabolites of Enzymes
Set type: metabolite
Association: protein-metabolite associations by manual literature curation
Measurement: association by literature curation

Genes (34):
APOA1 APOA4 APOA5 APOB APOC3 APOE CD36 CEL CES1 CETP CPT1A CPT1B CPT2 DGAT1 DGAT2 LIPA LIPC LIPE LIPF LIPG LPL MGLL MOGAT1 MOGAT2 MOGAT3
MTTP P4HB PLB1 PNLIP PNLIPRP1 PNLIPRP2 PNPLA3 PNPLA4 SLC27A1

Link: http://www.hmdb.ca/metabolites/HMDB51374
